# Interleukin-1 Receptor Binding (GO:0005149)

Organism: Homo sapiens
Source: Enrichr library GO Molecular Function 2026
Set type: genes annotated to a Gene Ontology molecular function
Resource: http://www.geneontology.org/

Genes (9):
- ERAP1 (endoplasmic reticulum aminopeptidase 1)
- IL1B (interleukin 1 beta)
- IL1RN (interleukin 1 receptor antagonist)
- IL36A (interleukin 36 alpha)
- IL36B (interleukin 36 beta)
- IL37 (interleukin 37)
- TLR5 (toll like receptor 5)
- TLR9 (toll like receptor 9)
- TRIP6 (thyroid hormone receptor interactor 6)
